Organism: Mus musculus
Source: Gene Ontology annotations
Aspect: biological process
Evidence codes: IEA electronic annotation; ISO sequence orthology; ISS sequence or structural similarity

Genes annotated directly (1):
- Mat1a (methionine adenosyltransferase 1A): involved in, ISS; IEA; ISO

GO term: L-methionine catabolic process
The chemical reactions and pathways resulting in the breakdown of L-methionine.
Identifier: GO:0009087
Synonyms: methionine breakdown; methionine catabolism; methionine degradation
Parent terms: is a sulfur amino acid catabolic process; is a L-methionine metabolic process; is a amino acid catabolic process; is a proteinogenic amino acid catabolic process
